# meiotic spindle midzone assembly

Organism: Macaca mulatta
Source: Gene Ontology annotations
Aspect: biological process
Evidence codes: IBA biological aspect of ancestor

The formation of the spindle midzone, the area in the center of the spindle where the spindle microtubules from opposite poles overlap, as a part of the process of meiosis.

Genes annotated directly (1):
- INCENP (inner centromere protein): involved in, IBA

Identifier: GO:0051257
Synonyms: meiotic spindle midzone biogenesis; meiotic spindle midzone biosynthesis; meiotic spindle midzone formation; spindle midzone assembly involved in meiosis; spindle midzone biogenesis involved in meiosis; spindle midzone biosynthesis involved in meiosis
Parent terms: is a spindle midzone assembly; is a meiotic cell cycle process; part of meiotic nuclear division
